Organism: Candida albicans SC5314
Source: Gene Ontology annotations
Aspect: biological process
Evidence codes: IBA biological aspect of ancestor; IDA direct assay; IEA electronic annotation; IGI genetic interaction; IMP mutant phenotype

Genes annotated directly (8):
- SAP6 (aspartyl protease SAP6): acts upstream of or within, IGI with CGD:CAL0006693, CGD:CAL0001377 PMID:9284116; IGI with CGD:CAL0006693, CGD:CAL0006694, CGD:CAL0001377 PMID:9284117
- SAP1 (aspartyl protease SAP1): acts upstream of or within, IMP PMID:9284116
- SAP4 (Sap4p): acts upstream of or within, IGI with CGD:CAL0006694, CGD:CAL0006693 PMID:9284116; IGI with CGD:CAL0006693, CGD:CAL0006694 PMID:9284117
- SAP3 (aspartyl protease SAP3): acts upstream of or within, IMP PMID:9284116
- SAP5 (Sap5p): acts upstream of or within, IGI with CGD:CAL0001377, CGD:CAL0006694 PMID:9284116; IGI with CGD:CAL0001377, CGD:CAL0006694 PMID:9284117
- CAALFM_C305360CA (uncharacterized protein): acts upstream of or within, IEA
- SAP2 (Sap2p): acts upstream of or within, IMP PMID:9284116; IMP PMID:9720053; IMP PMID:12028383; IDA PMID:8890200
- SKP1 (SCF ubiquitin ligase subunit): acts upstream of or within, IEA

Genes annotated directly: involved in, IBA (10):
APR1, CAALFM_C106390WA, CAALFM_C203700WA, CAALFM_C401830CA, CAALFM_C403050CA, CYM1, PRE7, PUP3, SAP30, STE23

Further genes annotated to more specific terms (165):
AMN1, APC1, ATS1, BLM3, BRO1, CAALFM_C101300WA, CAALFM_C101890CA, CAALFM_C102440CA, CAALFM_C104560WA, CAALFM_C104960CA, CAALFM_C106200WA, CAALFM_C107220WA, CAALFM_C107390WA, CAALFM_C109840CA, CAALFM_C114170WA, CAALFM_C200230WA, CAALFM_C206120CA, CAALFM_C207610CA, CAALFM_C210670WA, CAALFM_C210850CA, CAALFM_C300380CA, CAALFM_C300940WA, CAALFM_C302410CA, CAALFM_C302770CA, CAALFM_C304260WA,
CAALFM_C304790WA, CAALFM_C304870WA, CAALFM_C304970CA, CAALFM_C305450CA, CAALFM_C305680WA, CAALFM_C305850WA, CAALFM_C306560WA, CAALFM_C306810WA, CAALFM_C400470CA, CAALFM_C400500WA, CAALFM_C401290WA, CAALFM_C401470WA, CAALFM_C402920WA, CAALFM_C402960WA, CAALFM_C403920WA, CAALFM_C404090CA, CAALFM_C404750WA, CAALFM_C405220CA, CAALFM_C405250WA, CAALFM_C405340WA, CAALFM_C405740CA, CAALFM_C406430CA, CAALFM_C406740CA, CAALFM_C500060CA, CAALFM_C502390CA,
CAALFM_C502450WA, CAALFM_C600170CA, CAALFM_C600260WA, CAALFM_C601620WA, CAALFM_C602300CA, CAALFM_C604050WA, CAALFM_C604470CA, CAALFM_C703140WA, CAALFM_C703240WA, CAALFM_CR00370WA, CAALFM_CR01170WA, CAALFM_CR01820WA, CAALFM_CR02800CA, CAALFM_CR03560WA, CAALFM_CR03860CA, CAALFM_CR05540CA, CAALFM_CR05980WA, CAALFM_CR06030CA, CAALFM_CR08650CA, CAALFM_CR09750CA, CAALFM_CR10020CA, CAALFM_CR10610CA, CAALFM_CR10810CA, CDC20, CDC23,
CDC27, CDC34, CDC4, CDC48, CDC53, CDH1, CSU57, CUE5, DOA1, DOA10, ECM29, ECS3, ELC1, FGR51, GGA2, GRR1, HRD1, HRT1, HSE1, KAR2, LAP4, LAP41, MNS1, MSI3, MUB1,
NPL4, OMA1, PIM1, PR26, PRB1, PRE1, PRE10, PRE2, PRE3, PRE4, PRE5, PRE6, PRE8, PRE9, PUP1, PUP2, RAD23, RAD6, RAD7, REG1, RPN1, RPN10, RPN11, RPN12, RPN2,
RPN3, RPN4, RPN6, RPN7, RPN8, RPN9, RPT1, RPT2, RPT4, RPT5, RPT6, RSP5, RTT101, RUB1, SCL1, SHP1, SNF7, TIP120, TOM1, UBA1, UBC15, UBC4, UBC7, UBC8, UBI3,
UBI4, UBP6, UBP8, UBR1, VPS2, VPS20, VPS22, VPS24, VPS27, VPS28, VPS36, VPS4, YDJ1, YME1, YUH2

GO term: protein catabolic process
The chemical reactions and pathways resulting in the breakdown of a protein by the destruction of the native, active configuration, with or without the hydrolysis of peptide bonds.
Identifier: GO:0030163
Synonyms: cellular protein breakdown; cellular protein catabolic process; cellular protein catabolism; cellular protein degradation; protein breakdown; protein catabolism
Parent terms: is a macromolecule catabolic process; is a protein metabolic process
Child terms with annotated genes: protein quality control for misfolded or incompletely synthesized proteins (11); glycoprotein catabolic process (3); protein catabolic process in the vacuole (5); proteasomal protein catabolic process (107); modification-dependent protein catabolic process (134); histone catabolic process (1)
